Relations of Homo sapiens CXCR4 in MSigDB transcription factor motif sets, through Pathway Commons

CXCR4 has its expression controlled by HSF1; IRF1; IRF7; IRF8; ITGAL; LEF1; NR3C1; NRF1; STAT1; STAT2; TCF3; TEF; ZEB1.